Organism: Drosophila melanogaster
Source: FlyBase phenotype annotations (phenotypic class, or the anatomical structure affected)
Aspect: phenotypic class

Genes whose perturbation gives this phenotype (16):
- Cds (CDP-diacylglycerol synthase): Cds<GS8005> PMID:24603715
- crc (cryptocephal): crc<MI02300-GFSTF.1> PMID:34919148; crc<1> PMID:32938929
- Ctps (CTP synthase): Ctps<d06966> (recessive) PMID:23459760; Ctps<e01207> (recessive) PMID:23459760
- Diedel (diedel): Diedel<1> PMID:26739560
- Eaat1 (Excitatory amino acid transporter 1): Eaat1<hypo> PMID:31318331
- flw (flapwing): flw<G0172> PMID:23555310
- Invadolysin (invadolysin): Invadolysin<4Y7> PMID:23943867
- Kat60 (Katanin 60): Kat60<17A> PMID:24550114
- Mhc (Myosin heavy chain): Mhc<K1728del> PMID:29946036
- prc (pericardin): prc<3-548> PMID:29685999
- Pten (Phosphatase and tensin homolog): Pten<117> PMID:33683355
- RpL12 (Ribosomal protein L12): RpL12<K3A> (dominant) PMID:35981051
- Tom70 (Translocase of outer membrane 70): Tom70<miniGAL4Δ> PMID:32356556
- tyn (trynity): tyn<PG38> PMID:29518377
- Utx (Utx histone demethylase): Utx<Δ> (germline clone, rescuable maternal effect) PMID:23900545; Utx<Δ> (germline clone, recessive, rescuable maternal effect) PMID:29247011
- ZnT63C (Zinc transporter 63C): ZnT63C<2> PMID:33012507

Further genes annotated to more specific terms (94):
- Hrb27C (Heterogeneous nuclear ribonucleoprotein at 27C)
- Catsup (Catecholamines up)
- eIF4EHP (eukaryotic translation initiation factor 4E homologous protein)
- Adss (Adenylosuccinate synthetase)
- pros (prospero)
- Mob4 (MOB kinase activator 4)
- wrm2 (wurmchen 2)
- obst-A (obstructor-A)
- Irp-1A (Iron regulatory protein 1A)
- SdhA (Succinate dehydrogenase, subunit A (flavoprotein))
- Hsc20 (Heat shock protein cognate 20)
- Optix (optix)
- Gmer (GDP-4-keto-6-deoxy-D-mannose 3,5-epimerase/4-reductase)
- Zdhhc8 (Zinc finger DHHC-type containing 8)
- Dis3 (Dis3)
- nclb (no child left behind)
- Su(var)3-7 (Suppressor of variegation 3-7)
- Oatp74D (Organic anion transporting polypeptide 74D)
- SPARC (Secreted protein, acidic, cysteine-rich)
- Tango1 (Transport and Golgi organization 1)
- ver (verrocchio)
- Dhc64C (Dynein heavy chain 64C)
- wcy (wacky)
- Synd (Syndapin)
- lwr (lesswright)
- apn (apnoia)
- sov (small ovary)
- LanB1 (LanB1)
- Pi4KIIIalpha (Phosphatidylinositol 4-kinase III alpha)
- MTPAP (mitochondrial poly(A) polymerase)
- Adsl (Adenylosuccinate lyase)
- fbl (fumble)
- tpr (tracheal-prostasin)
- Ykt6 (YKT6 v-SNARE)
- PolG1 (DNA polymerase gamma subunit 1)
- Brms1 (BRMS1 transcriptional repressor)
- usp (ultraspiracle)
- jigr1 (jing interacting gene regulatory 1)
- Echs1 (Enoyl-CoA hydratase, short chain 1)
- l(3)hem (lethal (3) hematopoiesis missing)
- temp (tempura)
- gpp (grappa)
- slmb (supernumerary limbs)
- Inx2 (Innexin 2)
- Apoltp (Apolipoprotein lipid transfer particle)
- not (non-stop)
- Manf (Mesencephalic astrocyte-derived neurotrophic factor)
- dsb (debris buster)
- Usp5 (Ubiquitin specific protease 5)
- Gas41 (Gas41)
- Megf8 (Multiple EGF like domains 8)
- CRIF (CR6-interacting factor)
- blw (bellwether)
- cpa (capping protein alpha)
- Marf (Mitochondrial assembly regulatory factor)
- Treh (Trehalase)
- EloC (Elongin C)
- Ca-beta (Ca2+-channel-protein-beta-subunit)
- Upf2 (Upf2)
- Top2 (Topoisomerase 2)
- LTV1 (LTV1 ribosome biogenesis factor)
- Pgcl (Pepsinogen C-like)
- Khc (Kinesin heavy chain)
- Upf1 (Upf1 RNA helicase)
- Chchd3 (Coiled-coil-helix-coiled-coil-helix domain containing 3)
- ThrRS (Threonyl-tRNA synthetase)
- Ppcdc (Phosphopantothenoylcysteine decarboxylase)
- mora (morgana)
- tup (tailup)
- ple (pale)
- heix (heixuedian)
- nau (nautilus)
- Cdk8 (Cyclin-dependent kinase 8)
- Suv3 (Suv3 helicase)
- Yeti (yeti)
- KdelR (KDEL receptor)
- CG2747 (uncharacterized protein)
- CG13392 (uncharacterized protein)
- LanB2 (Laminin B2)
- Pka-C1 (Protein kinase, cAMP-dependent, catalytic subunit 1)
- CIAPIN1 (Cytokine induced apoptosis inhibitor 1)
- Tgi (Tondu-domain-containing Growth Inhibitor)
- Eogt (EGF-domain O-GlcNAc transferase)
- RpS2 (Ribosomal protein S2)
- Ppat-Dpck (Bifunctional Phosphopantetheine adenylyltransferase - Dephospho-CoA kinase)
- unc-104 (uncoordinated-104)
- sau (sauron)
- Rexo5 (RNA exonuclease 5)
- Mcr (Macroglobulin complement-related)
- moi (modigliani)
- l(2)dtl (lethal-(2)-denticleless)
- NUCB1 (Nucleobindin 1)
- cbt (cabut)
- Adck1 (aarF domain containing kinase 1)

Phenotype: majority die during larval stage
A phenotype of a population that is the death of the majority of animals in that population during the larval stage.
Identifier: FBcv:0002012
Parent terms: is a some die during larval stage
Child terms with annotated genes: lethal - all die during larval stage (80); majority die during first instar larval stage (25); majority die during second instar larval stage (21); majority die during third instar larval stage (22)
